Organism: Homo sapiens
Source: Enrichr library CCLE Proteomics 2020
Set type: proteins with high abundance in a cell line or tissue by mass spectrometry
Resource: https://portals.broadinstitute.org/ccle

Genes (405):
NME4, DAZAP1, EFHD2, PUM2, NACA4P, CEP290, REEP2, TANK, POLR3G, TRIM71, RPS29, ABI2, BCAR3, RPL12, SPRY2, NEFM, NOL7, CSTB, GTF2A1, B4GALNT2, COL13A1, CIAPIN1, ZNF185, PFDN4, IFT74,
MPHOSPH6, CTSV, SLC20A1, ZFYVE28, NDUFS5, MRPS23, AK5, GFER, EHD4, RNF214, CXCL8, BPGM, NACA, PRRC2C, STAU1, ABTB3, FOXP2, MAP7D1, HAPLN1, PTK2, MRPL42, ARHGAP18, EIF3F, CBLB, GFAP,
ERRFI1, CKS1B, SOX2, NDUFAF8, CHMP4B, TATDN1, TTPAL, SERPINI1, NDUFV2, EEF2K, SZRD1, SFRP1, TTC1, BACH1, RABEP2, PDCD5, GFI1B, ADSS2, FAM117B, NDUFA7, S100A4, MTRF1L, HLA-DRB1, IGFN1, ZKSCAN1,
PXN, PDRG1, TBCB, PAK2, SGTB, ARPP19, VBP1, STXBP4, GIGYF2, PRICKLE2, PSMG4, ESM1, MYH3, UBQLN1, ATXN7L2, QRICH1, PSMC6, CCDC9, QPRT, YBX1, MAPK8IP3, DYNC1I1, SORBS3, CCDC25, UQCC3,
MTCP1, PYURF, ERCC5, CACNA2D1, APC, KIAA1191, FURIN, NDUFB6, COL23A1, ELOB, POLE3, CNRIP1, MVB12A, NOS3, HEMK1, HGS, PTPN12, BOD1, TMEM35A, COL22A1, SMN1, RAC1, DYNLRB1, TCF3, DNAH9,
TUT7, NDUFAF2, TCEAL1, STMN1, R3HDM2, CRYZL1, CCSER2, CHCHD5, RPL38, PSMD4, PFN2, HDIP1, PBX3, PRRX1, CDC25C, DKK1, TFB1M, GGT5, PHLPP2, C1orf50, PINX1, SMAP2, YTHDF2, POGLUT2, CAMK1,
PFDN1, C11orf68, NAA80, SERBP1, RRBP1, UBAP2L, GSTO1, WWTR1, ZFP36L1, BTF3L4, CRCP, ECI2, PSME3IP1, PMP2, POLR3C, ARPIN, UBA52, CWC27, PLEKHG2, HSPE1, JAM2, PSMB7, PSMC1, PEX5L, SWAP70,
MT1X, ZFP36L2, PPP1R18, EIF1AD, MAF1, BCL10, GPBP1, RIMOC1, FBXO44, COA4, ISCA1, ATXN2L, DSTN, PJA2, INA, RNF181, FOXC2, ALPK1, MRPS12, TCEAL5, AGO3, MAPKBP1, SMTNL1, ID3, GYG1,
EEF1B2, MRPS34, RCCD1, SSH1, ZFAND3, MAP6, TEX30, STMN2, PPIL3, HDGF, CIBAR1, GPSM1, ATG12, RNF25, TSPAN15, COPS8, CINP, ZPR1, TSC22D1, SYNJ2, NDUFV3, TXNDC12, UBQLN3, UBFD1, BTF3,
SUGT1, CXCL5, SKA2, CTSL, ADAT3, ATG7, OLA1, NUP50, RHOC, MRPL40, USP10, MSRA, CHCHD4, MZT2A, E2F4, PEAK1, MACF1, MT2A, ARPC5, HYPK, RPS12, NUDC, TUBA8, TOX2, MAST4,
PRRC2A, NUMBL, STC1, UROD, SGTA, EIF3G, PPP1R35, ZCCHC9, MOCS2, TBCA, MCRIP1, IST1, SLC6A15, TJAP1, RIPK2, DHPS, PFDN2, DNAJA2, FIP1L1, CARD8, UBXN2B, G3BP1, RIMS1, ITGA10, MARCKSL1,
DBNDD1, ZHX3, ECHDC3, RAPH1, APBB1, MLLT11, SHC1, OXR1, CAPNS1, ASPM, SH3BGRL3, MYCN, CRTC1, CREB5, AMD1, MRPS18B, STAMBP, TPT1, POLR3H, NICOL1, MRPS6, CLMP, BIN1, MCFD2, CHURC1,
EEF1D, TAF12, CAPRIN1, BCL9, CTTNBP2NL, CDC34, HNRNPAB, ELOC, CDC42EP3, CDC25B, UBE2E3, UCHL5, LURAP1L, STAM2, ARHGAP22, CYREN, UBE2E2, LTBP1, IFT43, ATOX1, DFFA, ZBTB33, RFXAP, LIN54, VEGFC,
TCEAL4, MTSS1, MEFV, RILPL1, ATN1, POLR3K, JUN, HS1BP3, TBX15, IL1B, CCDC50, SASH1, OSTF1, STIMATE-MUSTN1, MTAP, FBF1, CXCL6, CFAP97, MEX3D, TNRC6A, SCRN3, MBLAC1, SH3GL1, NPEPL1, MTCL3,
JOSD2, FOSL1, KMT2D, PBDC1, MTHFD2, MANF, UBQLN4, PIMREG, SOX17, NDUFS4, QTRT1, ZFAND5, FRMD4A, LTV1, TOMM34, TSPAN13, FOXJ3, KPNA4, PHYKPL, BCAR1, DTD1, SECISBP2, PLIN3, SDCCAG8, CEP170,
TOM1L1, PID1, ALAS1, TIA1, GLO1, BIN3, ZNFX1, C16orf96, ASNS, NME2, STEAP1, HNRNPA3, NHSL1, ZZZ3, THBD, IKBKG, CRYL1, SPC24, PAGR1, SMAD5, RNF220, RPSA, SPRY4, GIGYF1, PABPC1,
ATMIN, ASNSD1, VPS4A, PFDN6, TXLNA

Gene list: HDMYZ HAEMATOPOIETIC AND LYMPHOID TISSUE TenPx41
